mRNA 3'-UTR binding (GO:0003730)
Caenorhabditis elegans, WormEnrichr library GO Molecular Function AutoRIF Predicted zscore

Set type: genes predicted for the term from their co-expression with genes already linked to it

Genes (200):
abi-1 acs-13 aka-1 apx-1 ari-1.4 atx-3 B0261.7 B0432.8 C04B4.2 C08F8.3 C16C8.12 C27C12.3 C27D9.1 C49F5.6 C50B6.3 C50E3.5 C50F2.2 cbd-1 cdc-25.1 cdc-48.1 cec-10 ced-3 cey-2 cey-3 cgh-1
cpb-3 cpg-1 cpna-3 crml-1 cyb-2.1 cyb-2.2 D1044.6 daf-18 dagl-2 daz-1 deps-1 dgtr-1 dnj-5 egg-2 egg-3 egg-6 eif-2A ent-5 era-1 F02E8.4 F18A1.7 F19B10.5 F23D12.2 F26G1.1 F31F6.1
F31F6.2 F31F6.3 F33G12.3 F41G3.6 F45F2.10 F46B6.5 F48A11.4 F55A11.7 F55A12.5 F56C9.3 F56C9.6 fbxa-170 fem-3 fsn-1 gei-14 gex-5 gla-3 gld-3 gldi-5 gln-5 glp-1 gls-1 gon-14 gpd-1 gras-1
gyg-2 H04D03.2 H31G24.3 hop-1 hpo-40 hrde-1 hxk-1 icp-1 ifet-1 ima-1 ima-2 inx-14 inx-22 K09E3.7 K12D12.5 kin-4 klc-1 larp-5 lat-1 lex-1 lotr-1 maco-1 marc-3 meg-1 meg-2
meg-3 meg-4 memi-1 memi-2 memi-3 mes-1 mex-1 mex-5 mex-6 mig-5 mina-1 mip-1 mip-2 mre-11 mrp-4 nasp-2 nefr-1 neg-1 nemp-1 nos-1 npp-14 npp-7 npp-9 ntl-2.2 num-1
oma-2 oops-1 orc-1 pak-2 par-3 pgap-1 pgm-3 picc-1 plk-1 pos-1 pqn-59 ptr-2 puf-11 puf-3 puf-5 puf-6 puf-7 pup-2 R04D3.3 R06C7.2 R119.1 rad-54.L rcor-1 rde-3 rmh-1
rnp-8 samp-1 set-14 skr-17 snpc-1.2 spn-4 sqv-5 sqv-7 srgp-1 sumv-1 sun-1 sup-17 szy-4 T11G6.5 T12C9.7 T12G3.6 T13F2.6 T22D1.5 T24D1.3 tbc-2 tbp-1 tbx-36 tcab-1 tdc-1 trcs-1
trcs-2 uba-1 ufd-3 unc-71 usip-1 usp-46 W03C9.2 W06B4.1 wago-1 wdr-20 wdr-4 wdr-5.3 wee-1.3 xnd-1 Y18D10A.11 Y43E12A.3 Y50D4C.6 ZC53.1 zif-1 zipt-7.1 ZK616.5 ztf-1 ztf-20 zwl-1 zyg-11
